Organism: Mus musculus
Source: miEAA, GO Annotations indirect mature

microRNAs (20):
mmu-miR-449b, mmu-miR-34a-5p, mmu-miR-759, mmu-miR-290a-5p, mmu-miR-338-3p, mmu-miR-34c-5p, mmu-miR-3082-5p, mmu-miR-665-3p, mmu-miR-1195, mmu-miR-3470b, mmu-miR-3089-5p, mmu-miR-339-5p, mmu-miR-449c-5p, mmu-miR-3076-3p, mmu-miR-34b-5p, mmu-miR-292a-5p, mmu-miR-546, mmu-miR-804, mmu-miR-449a-5p, mmu-miR-139-5p

microRNA set: serine-type carboxypeptidase activity (GO:0004185)
